Organism: Homo sapiens
Source: miEAA, NPInter precursor

microRNAs (6):
hsa-mir-107, hsa-mir-181c, hsa-mir-181d, hsa-mir-196a-2, hsa-mir-29c, hsa-mir-6838

microRNA set: RPP30
